# megalencephaly-polymicrogyria-polydactyly-hydrocephalus syndrome 1

Organism: Homo sapiens
Source: GenCC gene-disease validity submissions

Genes (2):
- PIK3R2 (phosphoinositide-3-kinase regulatory subunit 2): strong (autosomal dominant, Genomics England PanelApp); definitive (autosomal dominant, Illumina) PMID:22729224 PMID:23745724; strong (autosomal dominant, Labcorp Genetics (formerly Invitae)) PMID:22729224 PMID:23745724; definitive (autosomal dominant, G2P) PMID:22729224 PMID:26860062; 1 more
- AKT3 (AKT serine/threonine kinase 3): strong (autosomal dominant, G2P) PMID:22500628 PMID:22729224

Identifier: MONDO:0011313
